CSNK1G2 (casein kinase 1 gamma 2)
Homo sapiens, KEA3, STRING library

Content: functional partners from STRING

Associated proteins (795):
RGS11, H3-4, FRMD8, PPP2CB, RGS2, SMO, LRRK2, PPP1R12C, RTN1, NCOA1, TGFBRAP1, ABHD17A, AP3B2, RGS6, H3C7, PATL2, CDKN2D, EPHA3, UCKL1, NDUFS7, KTI12, SCN5A, H4C1, ALKBH4, TSR1,
ENTREP2, AKT3, DPEP1, PCM1, TCF7L2, SEC24C, CTNNB1, ECT2L, GRK2, NFAM1, EPHB6, TIMELESS, RAC3, CYP2W1, RPS3, FZD2, SCN8A, CAAP1, CAMK1D, ATPSCKMT, SCN3A, MRPL41, E4F1, OAZ1, YWHAG,
SOD3, H3C6, ABCC12, EPHA10, H3-3A, DDX6, MAP2K2, H3C11, H4C9, MAPK3, CALM3, PPIL6, PSTK, CDK17, RAB33A, AP3M1, ADAP2, LEKR1, AKT1, PLCD1, FLNA, TMED3, MYL6B, SLC2A10, GLI2,
PPARD, EIF4B, PSEN2, CLK2, PPP1CB, VAMP4, NAPA, ZDHHC8, PTPN23, FMNL1, EPHA6, BTBD2, IP6K1, COL6A3, STXBP2, ANGEL2, TPR, TANC1, TAF6L, SIX2, PTPN9, YWHAE, BANF1, TUBD1, TUBA8,
GNB3, COPA, MAPRE2, PER2, RAB40C, ELP1, PRICKLE3, CSNK2A3, CATSPER4, RBL2, LIMS1, DDX3X, ISYNA1, RHBDD1, EPHB1, EXOC3L1, DYRK1B, CNOT6L, VPS41, BTRC, FMNL2, RTN3, SIX5, PNPLA6, PPP6R3,
WNT8B, NALCN, CSNK2A2, RGS18, ANHX, KLHDC9, NUP93, ABCC8, SEC24B, H4C2, DYRK1A, EXOC3, IP6K3, TTC13, KRAS, LPXN, H4C7, SCN11A, CHRNA4, CETN1, ZBTB47, TUBB, CAMK1, ZNF41, SEC24A,
E2F2, PASK, HGH1, EPHA1, STXBP3, GPD1L, BMAL2, ABCC2, CLIC4, RHOA, CACNA1B, SLCO3A1, GPBP1, ATP9A, TXNDC5, SCN7A, PRKACG, H3C1, SCN2A, VRK2, COPB1, CPLANE2, GRID2IP, GRK6, RRAS2,
ADGRV1, FZD6, PPEF2, EPHA8, KPTN, E2F4, PPP2R1B, TUBAL3, H4C13, PPIL4, SNX15, PCBP2, CDC7, EDAR, NAPB, VWA1, ABCC3, PCYT2, FBXL6, TPCN2, PNPO, APPL1, WNT3A, MYL9, DBNDD2,
CDKL1, DHH, H4C3, IP6K2, KLF3, EEF1AKMT1, MIER1, RGS10, CSNK1G1, PPM1G, GINS4, TSPYL6, ACAP3, CDK3, PRKACB, MYO9B, H4C12, PPIG, ABCC6, CLASP1, SETSIP, MTA1, PLPP7, CDC25C, YWHAQ,
ANKRD40, NOTCH3, ASF1B, TUBB2B, LTV1, BMAL1, ACTR3B, EPHA7, OXSM, MICAL3, CENPA, CKAP5, APC, IHH, H4C15, SORT1, RDX, GSK3B, E2F5, PPID, EXOC5, RELCH, BMP2K, FRAT2, ABCC5,
TMEM121B, SEC31B, PFKFB4, ZDHHC20, IRAK2, POLR3A, NCK1, DDX28, PLCE1, AP3M2, SEC23B, SET, VPS33B, SCN1A, TBC1D17, ABCA7, RGS9, ELP2, TSPYL2, SYT11, EPHA5, TNFAIP2, VANGL1, TUBE1, SLMAP,
KREMEN1, TANC2, NOTCH2, SLC25A22, SF3A3, ECT2, PPP1R16A, PPIL2, TSPYL4, RAB1B, EIF5, SAMD11, GABRG2, ATP9B, RGS14, TUBA3D, IPO4, DIRAS1, TUBA1A, AP2A1, CWC27, RGS1, GALNT7, TRAIP, CCNH,
RGS7, PPP6R1, GPS1, UBXN7, SIX1, PRKACA, WNT6, MACF1, CRB1, SGK1, CNOT6, USP7, STX17, FOXO1, EPN3, SLC2A13, RAB11B, H3C15, PIP4K2C, UBE3B, NISCH, STK36, KLHDC10, ALYREF, PIP5K1A,
PNMA8B, FBXO42, CEP135, ZDHHC13, RAB1A, CCS, SFN, BYSL, H4C4, PAX6, CSNK1G3, WDR64, PER3, DDX54, MAPK4, AGAP3, H4C6, RAB25, PLCB3, PRKAR1B, STK11, TUBA3E, SUMF1, PKN1, TP53,
FZD1, NOP2, PPP1R14C, CATSPER2, RIPK4, SULT2B1, DVL1, SDC1, MYL12B, OGT, LRCH4, TRIM62, EXOC4, AP1B1, PPP2R5B, NHERF1, MSN, AGAP4, TSPYL5, SIX6, CSNK2B, NR1I2, TUBB2A, RAB11FIP3, STK16,
PPP3CA, GLI3, TUBB4B, PPP1R12B, NOTCH2NLA, PUM3, POLDIP3, WNT9A, CALM2, NACC1, ABCA2, TBC1D15, PIP5K1C, STX12, EPHB2, GNB2, WNT1, PER1, TUBB8B, CDK14, MBD3, RABL2B, SCN9A, CPSF1, SUFU,
MKNK2, RRAS, EPHA4, RGS3, RAB3IL1, IPMK, VAC14, CDKN1C, AP3D1, ANO10, CERT1, CDK15, CALM1, CLK1, SIX3, PPP2CA, ADAP1, TUBB6, EPHB4, ERBIN, MAP3K19, SLC27A4, RUNDC3B, RGS8, MBNL2,
CSNK2A1, UBR2, UCK1, YWHAB, SIX4, NCOA2, AGAP5, GNB1, TPCN1, RABAC1, RGS16, GLIPR1, ANO8, CREB5, HFE, EXOC6B, STX16, RAB3IP, RAB12, EPHB3, RHEB, FBXL19, MAPK8IP1, CHEK2, PRICKLE2,
PIP5K1B, AGAP10P, PCYT1B, PRKCH, TNFAIP1, ITGA3, RAPGEF2, VPS11, RGS12, NRAS, RABEPK, NOTCH1, PPP1CA, AGAP2, PDCD6, CLK4, CDK4, PKDCC, FBXW5, CHEK1, POLR1A, MAPRE1, G2E3, LRP6, KLHDC1,
EXOC6, PNKP, AP2B1, HES4, SOD1, GAK, FBXL22, COTL1, AXIN1, RGS20, GSK3A, KLHDC2, SEC24D, BANF2, H4C5, TSNARE1, TCF7L1, NSMCE2, CSAD, H3C12, PPP5C, PATL1, PIM3, RFNG, H3C8,
ZNF865, H3-5, CTNNA2, RGS21, PPP1CC, CRY1, PPP2R5D, RGS13, PIK3C3, DDX23, SCN4A, SCGN, NUDT9, CIRBP, PRKCSH, WWP2, RNASEL, SOS1, MYO5A, ABCC4, CLOCK, RGS4, EPHA2, GSTZ1, MTAP,
CLK3, FBXW11, VPS16, GNB4, CCN5, CAMK1G, TAB1, ARFGAP1, APPBP2, SFRP2, MLKL, DDX49, H3-3B, ARNT2, PKN3, AGAP1, VAMP3, CACNA1S, CRB2, NUCKS1, CDK6, GINS3, TSPYL1, N4BP2, SCN10A,
PKMYT1, PPP1R12A, PRKCE, VPS33A, AGAP6, MAPK7, JAG2, A1BG-AS1, PPIF, LPP, ZNF787, BTBD1, FRMD6, GLI4, GNB5, EXOC2, AGAP14P, RAP1A, ZDHHC2, TOM1L1, GPD1, CACNA1C, AP2A2, RGS5, PPP2R1A,
PPP3R1, RGP1, TEN1-CDK3, ACVR1, MAP3K3, G3BP1, H3C3, CCNG2, JAG1, KDM6B, RGS19, PPP4R1, ZNF652, FZD5, NHLH1, UBR1, CACNA1E, GINS1, PPP4R4, PPP5D1P, CLASP2, MBNL3, H4C8, RPS6KB2, AKIRIN1,
PIP4K2B, STX5, ACTB, ASF1A, AXIN2, CHKA, RHOT2, RIOK2, MON1A, SNRPF, RAB11A, KIF11, H3C10, RPS25, PCBP1, DENND11, CRY2, E2F3, PRKAA1, H4C14, FARP1, PIKFYVE, ATP13A1, NKTR, GPR155,
DCTN1, PPP3CC, SREK1, CDC25A, SFRP1, KMT5A, MON1B, RGS17, RANBP2, CDK16, SACM1L, ABCC1, AAK1, LRP5, CNOT3, PCYT1A, FBXL14, CNTRL, RABL2A, EXOC3L4, ZNF628, SLC2A8, TUBB4A, NUP205, TUBA4A,
TUBA1B, PPP2R5A, H3C2, DCAF16, YWHAH, WWP1, CETN2, ACADS, TUBA3C, CACNA1D, IMPA2, VPS39, C1QBP, SEC23A, NKD2, PIP5KL1, HHIP, CACNA1A, ARNT, FZR1, TMX1, GPR183, RAP1B, PCBP3, MAPK14,
AP3B1, TUBG2, PCBP4, TMEM259, PIDD1, ZNF518B, ZDHHC6, TUBB8, PI4KA, SMAD3, AP4B1, VRK3, H3C4, NPAS2, ZDHHC15, EXOC3L2, KAT2B, SLC2A6, H3C13, PPP3CB, KLF16, PIP4K2A, REXO1, TBC1D25, PREB,
POLR2A, WARS1, PLCD3, POLA1, E2F1, CUL1, H3C14, CHKB, PI4KB, PPRC1, VPS18, ADH7, NCOA3, PPP2R5C, DVL3, AKIRIN2, SOWAHB, CYB5R3, E2F6, TUBB1, PPP2R5E, ZDHHC17, PKN2, PRICKLE1, ZNF879,
GRK3, YWHAZ, MAPK1, MBNL1, FZD8, PEX16, MYL12A, NIN, NFYA, STX7, YKT6, ELP3, WWOX, NFYB, PPIB, KDM6A, H4C11, CDK1, ABCC9, TUBA1C, FMN1, TUBG1, PSEN1, ZNF598, PPM1L,
FPGS, SLC35A3, ZC3H10, NRARP, DVL2, NLK, CAMK2A, SHH, WNT8A, NSUN6, HRAS, PPP4C, PRKAA2, GINS2, PPP6R2, KCTD21, CAMK4, LONRF2, H3-7, H4C16, RPS8, WNT10B, CDC25B, CRISPLD1, TBC1D1,
SEC31A, STXBP1, FKBP8, INVS, PPP6C, TSC2, CATSPER3, CHD8, ANKLE2, FMNL3, PPEF1, NSF, TBC1D21, TMEM185A, HSF5, SLC2A12, CACNA1F, VANGL2, GAMT, SGK3
